Organism: Gallus gallus
Source: miEAA, miRBase Chromosomes mature

microRNAs (1):
- gga-miR-1807

microRNA set: AADN04009833.1
